# phosphotransferase activity, alcohol group as acceptor

Organism: Candida dubliniensis CD36
Source: Gene Ontology annotations
Aspect: molecular function
Evidence codes: IEA electronic annotation

Catalysis of the transfer of a phosphorus-containing group from one compound (donor) to an alcohol group (acceptor).

Genes annotated directly: enables, IEA (9):
CD36_85280, GAL1, GUT1, PIKalpha, HXK2, GLK1, GLK4, CD36_42520, HXK1

Further genes annotated to more specific terms (105):
- AKL1 (serine/threonine protein kinase)
- ATG1 (serine/threonine protein kinase)
- BCK1 (mitogen-activated protein kinase kinase kinase)
- BUD16 (putative pyridoxal kinase)
- CAK1 (cyclin-dependent protein kinase-activating kinase)
- CBK1 (serine/threonine protein kinase)
- CD36_02170 (bifunctional fructose-2,6-bisphosphate 2-phosphatase/6-phosphofructo-2-kinase)
- CD36_03260 (putative serine/threonine protein kinase)
- CD36_04530 (uncharacterized protein)
- CD36_05100 (protein kinase)
- CD36_05760 (serine/threonine protein kinase)
- CD36_05940 (putative protein kinase)
- CD36_06280 (TFIIH complex serine/threonine-protein kinase subunit)
- CD36_07120 (uncharacterized protein)
- CD36_08050 (serine/threonine protein kinase)
- CD36_10270 (protein kinase)
- CD36_10390 (6-phosphofructo-2-kinase)
- CD36_11350 (uncharacterized protein)
- CD36_15730 (diacylglycerol kinase)
- CD36_18430 (protein kinase)
- CD36_19010 (non-specific serine/threonine protein kinase)
- CD36_20920 (uncharacterized protein)
- CD36_21800 (serine/threonine protein kinase)
- CD36_22400 (casein kinase)
- CD36_27170 (protein kinase)
- CD36_31490 (serine/threonine protein kinase)
- CD36_33350 (uncharacterized protein)
- CD36_44170 (serine/threonine protein kinase)
- CD36_52220 (serine/threonine protein kinase)
- CD36_52940 (serine/threonine protein kinase)
- CD36_54730 (putative dephospho-CoA kinase)
- CD36_61840 (putative pyridoxal kinase)
- CD36_62350 (uncharacterized protein)
- CD36_62380 (serine/threonine/tyrosine protein kinase)
- CD36_71090 (uncharacterized protein)
- CD36_72030 (uncharacterized protein)
- CD36_73780 (putative serine/threonine protein kinase)
- CD36_80720 (serine/threonine protein kinase)
- CD36_82230 (cyclin-dependent serine/threonine protein kinase)
- CD36_83820 (cleavage polyadenylation factor subunit)
- CD36_85410 (putative serine/threonine protein kinase)
- CDC15 (serine/threonine protein kinase)
- CDC28 (cyclin-dependent serine/threonine-protein kinase)
- CDC7 (serine/threonine protein kinase)
- CEK1 (mitogen-activated serine/threonine-protein kinase)
- CEK2 (Cek2p)
- CHK1 (Chk1p)
- CKA1 (casein kinase 2 catalytic subunit)
- CKA2 (casein kinase 2 catalytic subunit)
- CLA4 (serine/threonine protein kinase)
- CMK1 (protein kinase)
- CMK2 (calmodulin-dependent protein kinase)
- CRK1 (cyclin-dependent serine/threonine protein kinase)
- CSK1 (mitogen-activated protein kinase)
- CST20 (mitogen-activated protein kinase kinase kinase kinase)
- DBF2 (serine/threonine-protein kinase)
- FAB1 (1-phosphatidylinositol-3-phosphate 5-kinase)
- FUN31 (serine/threonine protein kinase)
- GCN2 (serine/threonine-protein kinase)
- GIN4 (protein kinase)
- HOG1 (mitogen-activated protein kinase)
- HRK1 (putative serine/threonine protein kinase)
- HRR25 (serine/threonine protein kinase)
- HST7 (mitogen-activated protein kinase kinase)
- IPL1 (aurora kinase)
- IRE1 (bifunctional endoribonuclease/protein kinase)
- KIN2 (serine/threonine protein kinase)
- KIN3 (serine/threonine protein kinase)
- KNS1 (serine/threonine protein kinase)
- KSP1 (putative serine/threonine protein kinase)
- MEC1 (protein kinase)
- MKC1 (mitogen-activated serine/threonine-protein kinase)
- MKK2 (mitogen-activated protein kinase kinase)
- MPS1 (serine/threonine/tyrosine protein kinase)
- MSS4 (1-phosphatidylinositol-4-phosphate 5-kinase)
- NIK1 (Nik1p)
- NPR1 (serine/threonine protein kinase)
- PAN3 (Pan3p)
- PBS2 (mitogen-activated protein kinase kinase)
- PHO85 (cyclin-dependent serine/threonine-protein kinase)
- PKC1 (protein kinase C)
- PKH3 (protein kinase)
- POS5 (NADH kinase)
- PRK1 (serine/threonine protein kinase)
- PRR2 (Prr2p)
- RAD53 (serine/threonine/tyrosine protein kinase)
- RBK1 (putative ribokinase)
- RCK2 (serine/threonine protein kinase)
- RIM11 (serine/threonine protein kinase)
- RIO2 (protein kinase)
- SCH9 (serine/threonine protein kinase)
- SHA3 (putative serine/threonine protein kinase)
- SLN1 (Sln1p)
- SNF1 (AMP-activated serine/threonine-protein kinase catalytic subunit)
- SSK2 (mitogen-activated protein kinase kinase kinase)
- SSN3 (cyclin-dependent serine/threonine protein kinase)
- STE11 (mitogen-activated protein kinase kinase kinase)
- SWE1 (tyrosine protein kinase)
- TOR1 (phosphatidylinositol kinase-related protein kinase)
- TPK1 (cAMP-dependent protein kinase catalytic subunit TPK1)
- TPK2 (cAMP-dependent protein kinase catalytic subunit)
- VPS15 (ubiquitin-binding serine/threonine protein kinase)
- YAK1 (serine/threonine protein kinase)
- YCK2 (serine/threonine protein kinase)
- YPD1 (Ypd1p)

Identifier: GO:0016773
Parent terms: is a transferase activity, transferring phosphorus-containing groups
Child terms with annotated genes: NAD+ kinase activity (1); dephospho-CoA kinase activity (1); ATP-dependent diacylglycerol kinase activity (1); hexokinase activity (3); protein kinase activity (93); ribokinase activity (1); phosphofructokinase activity (2); pyridoxal kinase activity (2); LPPG:FO 2-phospho-L-lactate transferase activity (1); polynucleotide 5'-hydroxyl-kinase activity (1); phosphatidylinositol kinase activity (2)
